# CCR2

Organism: Homo sapiens
Source: miEAA, NPInter mature

microRNAs (14):
- hsa-miR-125a-3p
- hsa-miR-1262
- hsa-miR-15b-3p
- hsa-miR-192-3p
- hsa-miR-195-3p
- hsa-miR-1976
- hsa-miR-200b-3p
- hsa-miR-3115
- hsa-miR-377-3p
- hsa-miR-380-3p
- hsa-miR-455-3p
- hsa-miR-563
- hsa-miR-603
- hsa-miR-744-3p
